Organism: Saccharomyces cerevisiae S288C
Source: Gene Ontology annotations
Aspect: molecular function
Evidence codes: EXP inferred from experiment; IDA direct assay; IEA electronic annotation; RCA reviewed computational analysis

Genes annotated directly (1):
- ERG5: enables, IDA PMID:8543054; EXP PMID:8635732; IEA; RCA

GO term: C-22 sterol desaturase (NADPH) activity
Catalysis of the reaction: 5-dehydroepisterol + H+ + NADPH + O2 = ergosta-5,7,22,24(28)-tetraen-3beta-ol + 2 H2O + NADP+. This reaction is the introduction of a double bond between the C-22 and C-23 carbons of certain sterols. Also converts sitosterol and 24-epi-campesterol to stigmasterol and brassicasterol, respectively.
Identifier: GO:0000249
Parent terms: is a sterol desaturase activity
